inositol monophosphate phosphatase activity (GO:0052834)
Homo sapiens, miEAA, GO Annotations indirect mature

microRNAs (18):
- hsa-miR-132-3p
- hsa-miR-365a-3p
- hsa-miR-7151-3p
- hsa-miR-215-5p
- hsa-miR-4438
- hsa-miR-6889-3p
- hsa-miR-4252
- hsa-miR-548g-5p
- hsa-miR-192-5p
- hsa-miR-548f-5p
- hsa-miR-6504-3p
- hsa-miR-548aj-5p
- hsa-miR-548aw
- hsa-miR-1468-3p
- hsa-miR-548x-5p
- hsa-miR-34a-5p
- hsa-miR-27a-3p
- hsa-miR-6807-5p
